obstructive nephropathy
Homo sapiens, Alliance of Genome Resources disease annotations

A kidney disease characterized by kidney damage and dysfunction resulting from urinary tract obstruction.

Identifier: DOID:0070314
Synonyms: CON; congenital obstructive nephropathy
Parent terms: is a kidney disease
Evidence codes: IEA electronic annotation

Associated genes (3):
- AQP2 (aquaporin 2): implicated via orthology, IEA based on Aqp2 (Mmu)
- EXOC5 (exocyst complex component 5): implicated via orthology, IEA based on Exoc5 (Mmu)
- MOCOS (molybdenum cofactor sulfurase): implicated via orthology, IEA based on Mocos (Mmu)
